Organism: Mus musculus
Source: miEAA, miRWalk GO mature

microRNAs (3):
mmu-let-7b-5p, mmu-miR-124-3p, mmu-miR-24-3p

microRNA set: GO0060117 auditory receptor cell development
